ribosome binding (GO:0043022)
Danio rerio, FishEnrichr library GO Molecular Function 2018

Set type: genes annotated to a Gene Ontology molecular function

Genes (17):
cpeb3, si:dkey-82o10, pym1, znf598, cpeb2, bag6l, pelo, c1qbp, eif2s1b, cpeb1b, cpeb4a, eif2a, rack1, eif2s1a, cpeb1a, mtif3, gtpbp6
